# pyrimidine-containing compound metabolic process

Organism: Aspergillus nidulans FGSC A4
Source: Gene Ontology annotations
Aspect: biological process
Evidence codes: IEA electronic annotation

The chemical reactions and pathways involving a pyrimidine-containing compound, i.e. any compound that contains pyrimidine or a formal derivative thereof.

Genes annotated directly (1):
- ANIA_11146 (cytidine deaminase): involved in, IEA

Further genes annotated to more specific terms (26):
ANIA_00210, ANIA_00271, ANIA_00474, ANIA_00490, ANIA_00919, ANIA_01115, ANIA_03591, ANIA_05884, ANIA_05909, ANIA_05999, ANIA_06325, ANIA_07028, ANIA_07502, ANIA_08009, ANIA_08213, ANIA_08869, ANIA_10131, ANIA_10472, ANIA_10762, ANIA_11124, cpa-1, pyrABCN, pyrG, swoH, thiA,
ura6

Identifier: GO:0072527
Synonyms: pyrimidine and derivative metabolic process; pyrimidine-containing compound metabolism
Parent terms: is a metabolic process
Child terms with annotated genes: pyrimidine nucleobase metabolic process (11); pyrimidine nucleoside metabolic process (3); pyrimidine nucleotide metabolic process (17); thiamine-containing compound metabolic process (4); pyrimidine-containing compound biosynthetic process (23); pyrimidine-containing compound catabolic process (5)
